Labetalol Action Pathway
Rattus norvegicus, PathWhiz, Enrichment Map gene sets

Identifier: PW000389
Note: members projected from human orthologs

Genes (40):
Prkaca, Atp1b2, Kcne1, Cacna1h, Dlg1, Atp1b3, Kcnj5, Kcnq1, Tpm2, Sntb1, Atp1a4, Atp1a1, Abcc9, Kcne2, Cacna2d2, Kcnj4, Kcnj8, Atp2a2, Cacna1c, Atp1a3, Kcnj3, Adrb1, Hcn4, Atp1b1, Abcc8,
Kcna5, Scn5a, Chrm2, Cacna1g, Kcnj2, Adra1a, Snta1, Slc8a1, Kcnj11, Atp1a2, Kcnd3, Kcnk1, Kcnh2, Fxyd2, Cacnb1
